GO term: regulation of hematopoietic stem cell proliferation
Species: Canis lupus familiaris
Database: Gene Ontology annotations
Description: Any process that modulates the frequency, rate or extent of hematopoietic stem cell proliferation.
Identifier: GO:1902033
Synonyms: regulation of hemopoietic stem cell proliferation
Parent terms: is a regulation of stem cell proliferation
Regulates: regulates hematopoietic stem cell proliferation
Child terms with annotated genes: positive regulation of hematopoietic stem cell proliferation (3)
Aspect: biological process
Evidence codes: IEA electronic annotation

Genes annotated directly (1):
- ACE (angiotensin I converting enzyme): involved in, IEA

Further genes annotated to more specific terms (3):
- KAT7 (lysine acetyltransferase 7)
- A0A8I3PPJ5
- THPO (thrombopoietin)
